neural crest cell fate specification
Canis lupus familiaris, Gene Ontology annotations

The process in which a cell becomes capable of differentiating autonomously into a neural crest cell in an environment that is neutral with respect to the developmental pathway; upon specification, the cell fate can be reversed.

Identifier: GO:0014036
Parent terms: is a stem cell fate specification; part of neural crest cell fate commitment
Aspect: biological process
Evidence codes: IEA electronic annotation; ISS sequence or structural similarity

Genes annotated directly (2):
- GSC (goosecoid homeobox): involved in, IEA
- SOX9 (SRY-box transcription factor 9): involved in, ISS
